mir-7
Gallus gallus, miEAA, miRBase Family precursor

microRNAs (4):
- gga-mir-7-3
- gga-mir-7-2
- gga-mir-7b
- gga-mir-7-1
